GO term: pantetheine-phosphate adenylyltransferase activity
Species: Xenopus laevis
Database: Gene Ontology annotations
Description: Catalysis of the reaction: ATP + pantetheine 4'-phosphate = 3'-dephospho-CoA + diphosphate.
Identifier: GO:0004595
Synonyms: ATP:pantetheine-phosphate adenylyltransferase activity; phosphopantetheine adenylyltransferase activity
Parent terms: is a adenylyltransferase activity
Aspect: molecular function
Evidence codes: IEA electronic annotation

Genes annotated directly (1):
- coasy.L (Coenzyme A synthase L homeolog): enables, IEA
